Organism: Gallus gallus
Source: Gene Ontology annotations
Aspect: biological process
Evidence codes: IBA biological aspect of ancestor; IEA electronic annotation

Genes annotated directly (2):
- CSF1 (colony stimulating factor 1): involved in, IBA
- IL34 (interleukin 34): involved in, IBA

Genes annotated directly: involved in, IEA (4):
- FADD (Fas associated via death domain)
- TRIB1 (tribbles pseudokinase 1)
- HSF1 (heat shock transcription factor 1)
- CASP8 (caspase 8)

Further genes annotated to more specific terms (1):
- TGFB1 (transforming growth factor beta 1)

GO term: positive regulation of macrophage differentiation
Any process that activates or increases the frequency, rate or extent of macrophage differentiation.
Identifier: GO:0045651
Synonyms: up regulation of macrophage differentiation; up-regulation of macrophage differentiation; upregulation of macrophage differentiation
Parent terms: is a positive regulation of myeloid leukocyte differentiation; is a regulation of macrophage differentiation
Regulates: positively regulates macrophage differentiation
Child terms with annotated genes: positive regulation of microglia differentiation (1)
